Gene list: LINC01216
Species: Homo sapiens
Database: Enrichr library lncHUB lncRNA Co-Expression
Set type: genes whose expression correlates most with the named gene across public RNA-seq samples
Resource: https://amp.pharm.mssm.edu/lnchub/

Genes (100):
- CCDC42 (coiled-coil domain containing 42)
- ATF7IP2 (activating transcription factor 7 interacting protein 2)
- BPIFA3 (BPI fold containing family A member 3)
- ACSBG2 (acyl-CoA synthetase bubblegum family member 2)
- LRRC27 (leucine rich repeat containing 27)
- FCER1A (Fc epsilon receptor Ia)
- PASD1 (PAS domain containing repressor 1)
- LELP1 (late cornified envelope like proline rich 1)
- IQCF2 (IQ motif containing F2)
- BOLL (boule RNA binding protein)
- PRSS38 (serine protease 38)
- SPPL2C (signal peptide peptidase like 2C)
- LRTM3 (leucine rich repeat transmembrane protein 3)
- RAB42 (RAB42, member RAS oncogene family)
- MPIG6B (megakaryocyte and platelet inhibitory receptor G6b)
- BAAT (bile acid-CoA:amino acid N-acyltransferase)
- ACTL7A (actin like 7A)
- SUN5 (Sad1 and UNC84 domain containing 5)
- ANK1 (ankyrin 1)
- TAL1 (TAL bHLH transcription factor 1, erythroid differentiation factor)
- C16orf78 (chromosome 16 open reading frame 78)
- CETN1 (centrin 1)
- TEX44 (testis expressed 44)
- CYLC2 (cylicin 2)
- TEX51 (testis expressed 51)
- IQCF3 (IQ motif containing F3)
- OR8D4 (olfactory receptor family 8 subfamily D member 4)
- NXF5 (nuclear RNA export factor 5)
- PAH (phenylalanine hydroxylase)
- CMTM2 (CKLF like MARVEL transmembrane domain containing 2)
- NXF2 (nuclear RNA export factor 2)
- HERC1 (HECT and RLD domain containing E3 ubiquitin protein ligase family member 1)
- NXF2B (nuclear RNA export factor 2B)
- PRM1 (protamine 1)
- ERVV-2 (endogenous retrovirus group V member 2, envelope)
- CCDC70 (coiled-coil domain containing 70)
- PRR30 (proline rich 30)
- IRGC (immunity related GTPase cinema)
- POM121L12 (POM121 transmembrane nucleoporin like 12)
- TEX38 (testis expressed 38)
- PRM2 (protamine 2)
- CATSPERG (catsper channel auxiliary subunit gamma)
- ODF1 (outer dense fiber of sperm tails 1)
- CIMIP4 (ciliary microtubule inner protein 4)
- SFXN2 (sideroflexin 2)
- BZW2 (basic leucine zipper and W2 domains 2)
- SPATS1 (spermatogenesis associated serine rich 1)
- ACTL7B (actin like 7B)
- PPP3R2 (protein phosphatase 3 regulatory subunit B, beta)
- BBS4 (Bardet-Biedl syndrome 4)
- ITGA2B (integrin subunit alpha 2b)
- TRPC7 (transient receptor potential cation channel subfamily C member 7)
- PDHA2 (pyruvate dehydrogenase E1 subunit alpha 2)
- P3R3URF (PIK3R3 upstream open reading frame)
- FNIP2 (folliculin interacting protein 2)
- C16orf82 (chromosome 16 open reading frame 82)
- UBQLN3 (ubiquilin 3)
- PPIP5K2 (diphosphoinositol pentakisphosphate kinase 2)
- KDM4E (lysine demethylase 4E)
- KCNE5 (potassium voltage-gated channel subfamily E regulatory subunit 5)
- TMEM86A (transmembrane protein 86A)
- GK2 (glycerol kinase 2)
- OSBPL10 (oxysterol binding protein like 10)
- ACTL9 (actin like 9)
- IFI30 (IFI30 lysosomal thiol reductase)
- TKTL2 (transketolase like 2)
- ANKRD7 (ankyrin repeat domain 7)
- BOD1L2 (biorientation of chromosomes in cell division 1 like 2)
- TPD52L3 (TPD52 like 3)
- ACTRT2 (actin related protein T2)
- CACNA1E (calcium voltage-gated channel subunit alpha1 E)
- TCP11X2 (t-complex 11 family, X-linked 2)
- C10orf62 (chromosome 10 open reading frame 62)
- ZPBP (zona pellucida binding protein)
- PIK3R6 (phosphoinositide-3-kinase regulatory subunit 6)
- ZNF114 (zinc finger protein 114)
- OR11L1 (olfactory receptor family 11 subfamily L member 1)
- H1-7 (H1.7 linker histone)
- SCP2D1 (SCP2 sterol binding domain containing 1)
- HMGB4 (high mobility group box 4)
- MYO7B (myosin VIIB)
- ZNRF4 (zinc and ring finger 4)
- SPACA1 (sperm acrosome associated 1)
- H2BW2 (H2B.W histone 2)
- GARIN3 (golgi associated RAB2 interactor family member 3)
- KIF2B (kinesin family member 2B)
- TRPM7 (transient receptor potential cation channel subfamily M member 7)
- RYR3 (ryanodine receptor 3)
- FAM124B (family with sequence similarity 124 member B)
- WNK3 (WNK lysine deficient protein kinase 3)
- SPEM1 (spermatid maturation 1)
- CNTN3 (contactin 3)
- RHAG (Rh associated glycoprotein)
- HERC2 (HECT and RLD domain containing E3 ubiquitin protein ligase 2)
- PGK2 (phosphoglycerate kinase 2)
- KLF18 (KLF transcription factor 18)
- FAM24A (family with sequence similarity 24 member A)
- ANTXRL (ANTXR like)
- UBE2U (ubiquitin conjugating enzyme E2 U)
- ZDHHC3 (zDHHC palmitoyltransferase 3)
